obesity
Homo sapiens, Harmonizome dataset GAD Gene-Disease Associations

An eating-related disorder in which excess body fat has accumulated to such an extent that health may be negatively affected. It is commonly defined as a body mass index (weight divided by height squared) of 30 kg/m2 or higher.. A status with BODY WEIGHT that is grossly above the acceptable or desirable weight, usually due to accumulation of excess FATS in the body. The standards may vary with age, sex, genetic or cultural background. In the BODY MASS INDEX, a BMI greater than 30.0 kg/m2 is considered obese, and a BMI greater than 40.0 kg/m2 is considered morbidly obese (MORBID OBESITY). (Experimental Factor Ontology, EFO_0001073)

Set type: disease
Association: gene-disease associations curated from genetic association studies
Measurement: genetic association by data aggregation from genome-wide association and other genetic association studies

Genes (333):
LIPE, MGAT1, SH3BGRL, INSIG2, RNASE4, AATF, GIPR, CDKN2A, MC3R, NAMPT, HSPA1B, CAPN10, RARB, FAHD2A, IL4R, LEPR, SKOR2, CTSS, SREBF1, BEGAIN, IL6, FABP4, LPL, CEBPA, S1PR5,
VEGFA, SPSB3, FASN, SCARB1, PEX2, TRAP, ADRB1, HNF1A, WWOX, ESR2, MLXIPL, HSPA13, PCDH9, APOC1, FBN2, HOXB5, THADA, SEC16B, GAB2, RBM6, CAPN5, IRS1, TNFRSF11B, FTO, PON1,
KIF2B, GCK, STAT3, RXRG, HNF1B, OPRM1, ESR1, APOA2, TCF7L2, ADIPOR1, PLIN1, CD36, SERPINA6, TNKS, PPARGC1A, F7, GSTT1, MRPL9, ST3GAL6, PCSK2, LGR5, CIDEA, ADRA2A, IL1RN, MKKS,
ADRB3, UCP1, RGS6, PPARD, PRDX6, CETP, NPC1L1, FGB, CRTC1, IGF2BP2, ADIPOR2, IL10, FGA, MTRR, PDE10A, TCF20, IL10RA, F13A1, CCKAR, HFE, SLC6A14, SH2B1, PCSK1, WDR36, CBS,
GNAQ, PYY, IL1A, CRH, PON2, LPA, TMEM18, TFAP2B, HTR2C, EIF4EBP1, DRD4, MTNR1B, SDC3, VGLL3, MCHR1, ABCB5, LEPROTL1, MRTFB, SH3PXD2B, ARL15, FAAH, TGFB1, NPY1R, AGRP, CDKN2B,
CEBPD, TMEM38B, ZPLD1, ITPR3, BDNF, MTR, SLIT3, PPARA, SDCCAG8, ADRA2B, ETV5, LHFPL3, SIM1, INHBA, GHRL, ABCG2, LDLR, INS, IVNS1ABP, CDC123, SSTR2, ADIPOQ, APOA5, MACROD2, PRL,
PAX5, TRPV1, TNFRSF1B, CYP2C19, CTNNBL1, UCP3, ATXN2, IGF1R, TSPAN8, LTA, KCNMA1, ACP1, RETN, TNF, HHEX, FABP2, MSRA, CDKAL1, MC1R, GAD2, CNR1, ADAMTS9, PTER, CRB1, BHMT,
PLCL1, UCP2, INSIG1, TRA2B, GSTM1, IL1R1, VDR, TIAM1, APOB, PYY2, IGF2, PCBD1, NPY5R, PRSS23, SLC2A1, F5, ADRB2, NEGR1, CCDC85A, CARTPT, SOX6, CAMK1D, RFTN1, CLPS, MC4R,
MCHR2, G6PC2, BMAL1, ANKH, APOE, GNB3, GHSR, LIPC, BSX, KCTD15, SLC30A8, PNPLA3, EML6, GARIN1B, TTC28, USF1, TBC1D1, ROBO1, WFS1, MLN, JADE2, FAS, CA10, HSD11B1, NPY2R,
TMEM101, LRP5, IDE, AR, FAIM2, GNPDA2, LIN28B, FUT3, XBP1, INSR, AHSG, ENPP1, TJP2, NOTCH2, TBCA, NPHP3, LYPLAL1, JAZF1, CYP19A1, LEP, SERPINE1, PPARG, VPS35L, BMP2, APOC3,
EDIL3, TRIM66, ACE, PRRC2A, NCAM2, SAP30BP, FDFT1, RBFOX1, BCHE, CYP2C9, CRP, SORBS1, NCR3, ZNF483, SLC6A4, GPC6, DRD2, PLIN4, APOA1, FOXP2, TUB, IL6R, MAF, APOA4, PER2,
DGKG, EIF2B4, IL15, KCNQ1, NPC1, MTCH2, SIRT1, FOXC2, SNHG11, F2, ITGB2, PNMT, KCNJ11, HTR2A, NR4A2, MGLL, PTPN1, EPHA6, PPIE, PFKP, AGT, CRY2, IL1B, ALPK1, NAP1L5,
ANO3, SLC6A3, POMC, GSTP1, COMT, MTMR9, ALPL, NRXN3, IRS2, NOS3, NR0B2, NR3C1, CEBPB, HMOX1, GABRA6, BCDIN3D, MAOA, NPY, MIF, NEDD4L, HADHA, PLTP, CLOCK, MTHFR, NMB,
SH3BGR, TMEM108, SLCO1B1, SOD2, FFAR1, ABCB1, ADAM17, F11R
